Organism: Homo sapiens
Source: Enrichr library ARCHS4 TFs Coexp
Set type: genes whose expression correlates most with the named gene across public RNA-seq samples
Resource: http://amp.pharm.mssm.edu/archs4

Genes (299):
ABHD6, AC009336.19, AC104532.2, ACKR4, ADAM33, ADAMTS1, ADAMTS15, ADAMTS2, ADAMTS9, ADAMTSL1, ADGRA2, AEBP1, AFAP1, AGTR1, AHNAK2, AMOTL2, ANGPTL2, AP2A1, APCDD1L, APOBR, ASAP3, ATP2B4, ATP8B2, B3GNT9, BDKRB2,
BGN, BMP1, C19orf53, C1QTNF1, C1QTNF5, C1R, C1S, CAPN2, CAV1, CAVIN1, CAVIN3, CCBE1, CCDC80, CCN4, CCN5, CCND1, CD109, CD151, CD248, CD63, CDH11, CEMIP, CERCAM, CHRM2, CKAP4,
CLDN11, CLEC3B, CLIC4, CNOT12, COL12A1, COL14A1, COL16A1, COL1A1, COL1A2, COL3A1, COL5A1, COL5A2, COL6A1, COL6A2, COL6A3, COPZ2, CPXM2, CPZ, CREB3L1, CRIM1, CRTAP, CTHRC1, CTIF, CTSK, CYB5R3,
CYBRD1, DAB2, DCN, DDR2, DKK2, DKK3, DPP4, DPT, DSEL, ECM1, EDNRA, EFEMP2, EHD2, EMILIN1, EMP1, EVC, EXT1, FAM114A1, FAM180A, FBLN2, FBLN5, FBN1, FKBP10, FKBP9, FMOD,
FN1, FRMD6, FSTL1, FZD1, GALNT5, GAS1, GAS6, GLT8D2, GNG12, GPC1, GPX8, GREM1, H6PD, HCFC1R1, HDLBP, HEG1, HOXD1, HOXD4, HSPB6, HTRA1, HTRA3, IGFBP4, IGFBP5, IGFBP6, IL1R1,
IL6ST, ISLR, ITGB1, ITGB5, ITGBL1, JCAD, JOSD2, JSRP1, KANK2, KANK4, KAZALD1, KDELR1, KDELR3, KIRREL1, KRT24, LAMA2, LAMA4, LAMB1, LAMB2, LAMC1, LAYN, LGALS1, LGALS3, LINC02572, LMNA,
LOX, LOXL1, LOXL2, LPAR1, LRP1, LRRC17, LRRC32, LRRN4CL, LTBP1, LTBP2, LTBP4, LZTS2, MARVELD1, MATN2, MBTPS1, MEDAG, MEOX2, MFAP2, MFAP4, MFAP5, MFGE8, MIF, MMP2, MMP23B, MMP27,
MOXD1, MRC2, MXRA5, MXRA7, MXRA8, MYL9, MYLK, MYO1C, MYOF, NAGLU, NBL1, NDUFB4P1, NFATC4, NFIC, NGF, NIBAN2, NID2, NNMT, NT5E, NUMBL, NUPR1, OGN, OLFML1, OSMR, OSR2,
OTUB1, OXCT2, P3H1, P3H3, P4HA2, PAMR1, PARVA, PCDH18, PCDHGA12, PCDHGB5, PCOLCE, PDGFD, PDGFRA, PDGFRB, PDLIM7, PKDCC, PLAC9, PLOD1, PLPP3, PODN, POGLUT3, PPIC, PRELP, PRRX1, PRSS23,
PTGIS, PTK7, PXDN, QSOX1, RAB11FIP5, RAB34, RABAC1, RARG, RCN3, RECK, RHBDF1, RHOC, RIN1, RNH1, RP11-561C5.4, RPS6KA2, RRAS, SCARA3, SCARF2, SELENOM, SERPINH1, SH3BP4, SH3PXD2A, SIX1, SLC2A10,
SLC39A13, SLIT3, SMPD1, SMTN, SNAI2, SNED1, SNX21, SNX33, SOD3, SORBS3, SOSTDC1, SPATA20, SPSB1, SRPX, SSC5D, SVEP1, SYDE1, TBX18, TGFB1I1, TGFBR3, THBS2, THBS3, THY1, TIMP2, TMEM119,
TMEM187, TNFRSF1A, TNS2, TNXB, TP53TG3C, TPM4, TRAM2, TRIOBP, TSPAN4, TSPAN9, TSPO, TWIST1, TWIST2, TWSG1, VAMP5, VASN, VAT1, VEGFC, VIM, WNT2, WNT5B, XG, ZBTB47, ZCCHC24

Gene list: OSR1 human tf ARCHS4 coexpression
